negative regulation of antigen processing and presentation of endogenous peptide antigen via MHC class I
Macaca mulatta, Gene Ontology annotations

Any process that stops, prevents or reduces the frequency, rate or extent of antigen processing and presentation of endogenous peptide antigen via MHC class I.

Identifier: GO:1904283
Synonyms: down regulation of antigen processing and presentation of endogenous peptide antigen via MHC class I; down regulation of endogenous peptide antigen processing and presentation via MHC class I; down-regulation of antigen processing and presentation of endogenous peptide antigen via MHC class I; down-regulation of endogenous peptide antigen processing and presentation via MHC class I; downregulation of antigen processing and presentation of endogenous peptide antigen via MHC class I; downregulation of endogenous peptide antigen processing and presentation via MHC class I
Parent terms: is a negative regulation of antigen processing and presentation of peptide antigen via MHC class I; is a regulation of antigen processing and presentation of endogenous peptide antigen via MHC class I
Regulates: negatively regulates antigen processing and presentation of endogenous peptide antigen via MHC class I
Aspect: biological process
Evidence codes: IEA electronic annotation

Genes annotated directly (1):
- HFE (homeostatic iron regulator): involved in, IEA
